Organism: Xenopus tropicalis
Source: Gene Ontology annotations
Aspect: biological process
Evidence codes: IBA biological aspect of ancestor; IEA electronic annotation

Genes annotated directly (3):
- slc12a3l (solute carrier family 12 member 3 like): acts upstream of or within, IEA
- slc12a1 (solute carrier family 12 member 1): acts upstream of or within, IEA
- slc12a2 (solute carrier family 12 member 2): acts upstream of or within, IEA

Genes annotated directly: involved in, IBA (46):
- ano1 (anoctamin 1, calcium activated chloride channel)
- ano10 (anoctamin 10)
- ano2 (anoctamin 2, calcium activated chloride channel)
- ano6 (anoctamin 6)
- best1 (bestrophin 1)
- best2 (bestrophin 2)
- best3 (bestrophin 3)
- best4 (bestrophin 4)
- cftr (cystic fibrosis transmembrane conductance regulator)
- clcn7 (chloride channel, voltage-sensitive 7)
- gabra1 (gamma-aminobutyric acid (GABA) A receptor, alpha 1)
- gabra2 (gamma-aminobutyric acid (GABA) A receptor, alpha 2)
- gabra3 (gamma-aminobutyric acid (GABA) A receptor, alpha 3)
- gabra5 (gamma-aminobutyric acid (GABA) A receptor, alpha 5)
- gabra6 (gamma-aminobutyric acid (GABA) A receptor, alpha 6)
- gabrb1 (gamma-aminobutyric acid (GABA) A receptor, beta 1)
- gabrb2 (gamma-aminobutyric acid type A receptor beta2 subunit)
- gabrb3 (gamma-aminobutyric acid (GABA) A receptor, beta 3)
- gabrd (gamma-aminobutyric acid (GABA) A receptor, delta)
- gabrg2 (gamma-aminobutyric acid (GABA) A receptor, gamma 2)
- gabrg3 (gamma-aminobutyric acid (GABA) A receptor, gamma 3)
- gabrp (gamma-aminobutyric acid (GABA) A receptor, pi)
- gabrr1 (gamma-aminobutyric acid (GABA) A receptor, rho 1)
- gabrr3 (gamma-aminobutyric acid (GABA) A receptor, rho 3 (gene/pseudogene))
- glra1 (glycine receptor alpha 1)
- glra2 (glycine receptor alpha 2)
- glra3 (glycine receptor alpha 3)
- glrb (glycine receptor beta)
- LOC100486148 (gamma-aminobutyric acid receptor subunit rho-2)
- LOC100490720
- LOC100496398 (gamma-aminobutyric acid type A receptor subunit theta)
- LOC101735178 (gamma-aminobutyric acid receptor subunit rho-1)
- LOC105947015 (solute carrier family 26 member 6-like)
- LOC116410948 (gamma-aminobutyric acid receptor subunit rho-1-like)
- slc26a1 (solute carrier family 26 (anion exchanger), member 1)
- slc26a10 (solute carrier family 26 member 10)
- slc26a11 (solute carrier family 26 (anion exchanger), member 11)
- slc26a2 (solute carrier family 26 member 2)
- slc26a2.2 (solute carrier family 26 (sulfate transporter), member 2, gene 2)
- slc26a3 (solute carrier family 26, member 3, gene 1)
- slc26a3.2 (solute carrier family 26 member 3)
- slc26a4.3 (solute carrier family 26 member 4 gene 3)
- slc26a4l (solute carrier family 26 member 4 like)
- slc26a5 (solute carrier family 26 member 5)
- slc26a6 (solute carrier family 26 member 6)
- slc26a7 (solute carrier family 26 (anion exchanger), member 7)

GO term: chloride transmembrane transport
The process in which chloride is transported across a membrane.
Identifier: GO:1902476
Parent terms: is a chloride transport; is a monoatomic anion transmembrane transport
